# Tigd3

Organism: Mus musculus
Source: miEAA, miRTarBase mature

microRNAs (15):
- mmu-miR-10a-5p
- mmu-miR-10b-5p
- mmu-miR-1195
- mmu-miR-1199-5p
- mmu-miR-1958
- mmu-miR-290a-5p
- mmu-miR-292a-5p
- mmu-miR-298-5p
- mmu-miR-3089-5p
- mmu-miR-339-5p
- mmu-miR-665-3p
- mmu-miR-706
- mmu-miR-709
- mmu-miR-742-3p
- mmu-miR-804
